# RCAN1

Organism: Homo sapiens
Source: miEAA, miRTarBase mature

microRNAs (47):
- hsa-let-7b-5p
- hsa-miR-1182
- hsa-miR-1236-3p
- hsa-miR-124-3p
- hsa-miR-1266-3p
- hsa-miR-1285-5p
- hsa-miR-130b-5p
- hsa-miR-134-5p
- hsa-miR-2116-5p
- hsa-miR-22-5p
- hsa-miR-26b-3p
- hsa-miR-3118
- hsa-miR-3133
- hsa-miR-335-5p
- hsa-miR-339-5p
- hsa-miR-34a-5p
- hsa-miR-4276
- hsa-miR-4446-5p
- hsa-miR-4524b-3p
- hsa-miR-454-5p
- hsa-miR-4668-3p
- hsa-miR-4677-5p
- hsa-miR-4691-5p
- hsa-miR-4753-3p
- hsa-miR-4755-5p
- hsa-miR-483-3p
- hsa-miR-5002-3p
- hsa-miR-5006-3p
- hsa-miR-5190
- hsa-miR-519d-5p
- hsa-miR-548b-3p
- hsa-miR-587
- hsa-miR-605-5p
- hsa-miR-670-5p
- hsa-miR-6749-3p
- hsa-miR-6792-3p
- hsa-miR-6817-3p
- hsa-miR-6873-3p
- hsa-miR-6881-3p
- hsa-miR-6883-3p
- hsa-miR-6895-3p
- hsa-miR-7110-3p
- hsa-miR-7151-5p
- hsa-miR-767-3p
- hsa-miR-8063
- hsa-miR-877-3p
- hsa-miR-92a-3p
